Organism: Homo sapiens
Source: MSigDB C2, Enrichment Map gene sets

Genes (16):
GADD45A, EP300, MDM2, FHL2, CDKN1A, NQO1, DNAJB1, NFKBIB, ABCB1, TAF1, MAPK8, RPA1, HIF1A, BAX, ATM, HIC1

Pathway: BIOCARTA_P53HYPOXIA_PATHWAY
